GO term: regulation of histidine biosynthetic process
Species: Saccharomyces cerevisiae S288C
Database: Gene Ontology annotations
Description: Any process that modulates the frequency, rate or extent of histidine biosynthetic process.
Identifier: GO:0120213
Synonyms: regulation of histidine anabolism; regulation of histidine biosynthesis; regulation of histidine formation; regulation of histidine synthesis
Parent terms: is a regulation of small molecule metabolic process; is a regulation of amino acid biosynthetic process
Regulates: regulates L-histidine biosynthetic process
Aspect: biological process
Evidence codes: IGI genetic interaction; IMP mutant phenotype

Genes annotated directly (1):
- PHO2 (Pho2p): involved in, IGI with GCN4 PMID:3303332; IGI with BAS1 PMID:3303332; IMP PMID:3303332
